Organism: Candidozyma auris
Source: Gene Ontology annotations
Aspect: molecular function
Evidence codes: IEA electronic annotation

Genes annotated directly (1):
- CJI97_004290: enables, IEA

GO term: adenylosuccinate synthase activity
Catalysis of the reaction: L-aspartate + GTP + IMP = N(6)-(1,2-dicarboxyethyl)-AMP + GDP + 3 H+ + phosphate.
Identifier: GO:0004019
Parent terms: is a ligase activity, forming carbon-nitrogen bonds
